# capillary malformation-arteriovenous malformation 2

Organism: Homo sapiens
Source: GenCC gene-disease validity submissions

Genes (1):
- EPHB4 (EPH receptor B4): definitive (autosomal dominant, Ambry Genetics); strong (autosomal dominant, Genomics England PanelApp); strong (autosomal dominant, Labcorp Genetics (formerly Invitae)) PMID:28687708 PMID:28730721; strong (autosomal dominant, G2P) PMID:28687708 PMID:29444212; 1 more

Identifier: MONDO:0020785
